KCMF1 (potassium channel modulatory factor 1)
Homo sapiens, ChEA3 tissue library, adipose

Content: genes co-expressed with the factor in samples of this tissue

Co-expressed genes (300):
UBE2D2, CNBP, PPID, UBE2D3, UBE2B, ATG3, TMEM243, LIPJ, RAB1A, PDCD10, UBE2N, VAPA, MAP2K4, YBX1, SERBP1P3, CRIP3, SLC25A5P1, HNRNPA1L2, ETF1, TUBB8, RP11-411B10.8, RP11-446E9.1, CYP2F2P, PABPC3, RP3-486I3.4,
ZNF625-ZNF20, HNRNPA3, SNX4, RAB6C, RP11-472B18.1, MYL6P2, RP4-803A2.1, RP11-490K7.1, RP11-305L7.5, ACTN4P1, TUBB4BP7, FLT1P1, HNRNPK, RP11-85G20.2, RP11-28P17.3, RPL18P13, SLC25A5P5, EIF4A1P6, HMGN2P40, EIF2S2P3, CTC-448F2.6, RPL31P11, RP11-166J22.1, RPS3AP22, HNRNPA3P2,
TUBB8P6, RPL34P33, RPL4P4, RP11-147K6.2, RP11-137N23.1, CLIC4P3, RP11-343B5.1, RPL10P1, EEF1A1P15, RPSAP31, EEF1A1P29, FOXJ1, RPS15AP9, UBE2D3P1, PON1, RPL12P4, BZW1P1, HNRNPA1P56, RP11-641C17.1, RPL21P6, KRT8P5, RP1-146I3.1, HNRNPA1P43, RPL17P20, RPS23P7,
UBBP1, AC091654.7, EIF5P1, RP11-543E8.2, H3P38, RP3-406A7.1, EIF1P7, CLIC1P1, RHBDF1P1, CSNK1A1L, AC016712.2, HSPA1L, RP11-1217F2.1, RP11-307I14.2, TBPL2, SEPTIN7P8, UBBP4, POTEKP, AC006445.6, RPS4XP10, RP3-417G15.1, RPL21P13, RP11-389O22.4, CAP1P2, RPS7P6,
RPSAP28, EIF1P4, RP4-775C13.1, RPSAP11, RPS4XP21, RP11-329A14.2, PSMC1P11, RP11-214N15.5, RP1-182O16.1, HNRNPH1P2, BTF3L4P3, GNAI2P1, VDAC2P2, TUBB8P9, RP11-676M6.1, AC099535.4, RP11-77I22.4, HNRNPA1P18, RP11-452K20.1, RPS4XP17, BTF3P7, RP11-481K9.4, RP6-218J18.2, RP11-104D3.2, CTB-85P21.1,
RP11-613H2.2, EEF1A1P7, RP3-510O8.3, RP11-829H16.2, PEBP1P2, RANP8, PGK1P2, RP11-804H8.5, RPS15AP25, RP11-313E4.1, CDC42P5, FASLG, ACTBL2, RP11-126D17.1, RP11-643G16.3, AC009502.1, CALM2P3, RPS19P1, NPM1P43, RP11-356M20.1, H3-5, DHX9P1, HNRNPA1P64, PSMC1P8, TUBB1P1,
RPL29P24, PKMP2, SUMO1P1, AC104076.2, BRD7P5, CNN2P10, RP11-204K16.1, POTEJ, KRT8P45, RP11-615I2.3, ARL6IP1P1, RP11-215P8.1, SHC1P1, CFL1P4, RP11-367J7.4, CTD-2061E19.1, RP11-543B16.2, CTC-512J14.7, CTC-398G3.2, PKLR, HNRNPKP3, CTD-2350C19.5, RPL12P21, RPL4P3, RPL5P29,
AC009413.2, HNRNPH1P3, RAP1AP, HLA-DRB8, CCT4P1, BIRC8, RP11-296A18.5, RP11-512F24.1, RP11-447H19.1, AC114755.4, RP11-229A12.2, EEF1A1P17, EIF3EP1, AF131215.1, RP11-272G22.2, RP3-406A7.3, SGMS1, SAR1AP1, AC005795.1, FCF1P6, RPS17P2, RANP6, LA16C-3G11.7, SLC25A5P8, HNRNPA1P46,
MYL6P5, RP11-574M7.2, AC068137.13, RP11-7D5.2, RPL10L, HMGB1P12, CTNNA1P1, DAZAP2P1, SUCLG2P2, RPL7P11, PABPC1P10, AC108039.1, NUCKS1P1, ACTG1P21, AC010492.2, RPSAP25, DNAJA1P3, RP11-334L9.1, EEF1GP3, BTF3P4, KRT8P10, RP11-416L21.2, SUMO4, RP11-369G6.2, RP11-138H8.4,
RP11-730G20.2, RPL36AP6, RPS8P3, HNRNPLP2, RP11-795H16.2, CTD-2122P11.1, RPSAP23, PROS2P, CTD-2620I22.2, RP11-379K17.5, RPL17P51, RAP1BP1, CYCSP33, RP5-1158E12.2, RPL24P4, HNRNPKP1, AC139143.2, RP11-440K22.1, SEC14L3, RP11-1084J3.1, RP11-759L5.2, HSP90AB6P, HSPD1P7, CTD-2501O3.2, NPM1P46,
RP11-347C18.1, EEF1B2P2, VDAC3P1, ATP6V1E1P1, AC125238.2, ACTG1P11, ACTG1P2, USP12PY, SETP3, RPS4XP19, EXOC5P1, RP11-567G24.1, WWP1P1, EIF5AP2, SRP72P1, ACTBP2, RP11-458F8.3, RP11-286H14.4, PKP4P1, PSMA6P1, PDIA3P1, EEF1A1P10, RP11-417L14.1, CCT5P2, CTC-448F2.3,
TUBAP2, ENTR1P2, RP11-265B8.5, YWHAEP5, DDX6P1, PHF2P2, RPL7AP60, ACTBP11, RP1-22N22.1, RPL7P5, ATP5MC2P1, RP5-836E8.1, RP11-30P6.1, RPS8P6, RP11-618N24.1, RPL36AP21, RP11-347H15.2, PKMP4, RP11-538P18.1, COX5BP1, HNRNPA3P15, RP11-429H5.1, UBE2Q1, TCP1P1, ENSAP1
